alpha-beta T cell lineage commitment
Homo sapiens, Gene Ontology annotations

The process in which a pro-T cell becomes committed to becoming an alpha-beta T cell.

Identifier: GO:0002363
Synonyms: alpha-beta T lymphocyte lineage commitment; alpha-beta T-cell lineage commitment; alpha-beta T-lymphocyte lineage commitment
Parent terms: is a T cell lineage commitment; part of alpha-beta T cell differentiation
Child terms with annotated genes: NK T cell lineage commitment (1); CD4-positive, alpha-beta T cell lineage commitment (17); CD8-positive, alpha-beta T cell lineage commitment (1)
Aspect: biological process
Evidence codes: IEA electronic annotation

Genes annotated directly (1):
- RHOA (ras homolog family member A): involved in, IEA

Further genes annotated to more specific terms (17):
MTOR, TBX21, IL6R, TOX, IRF4, LY9, CTSL, SPN, JAK1, FOXP3, IL6, IL6ST, BATF, SLAMF6, ZFPM1, SOCS3, STAT3
